Organism: Homo sapiens
Source: Enrichr library Rummagene signatures
Set type: gene sets mined from supplementary tables of open-access papers
Resource: https://rummagene.com/

Labelled down (344):
NYAP2, NPR3, GLI2, EGFR, UBXN8, CAV1, ASAH1, EPB41L5, MAP2, TAS2R30, IGFN1, ANO2, CUX1, H2AC4, TAGLN, EIF2S1, CADPS2, LPL, NKAPD1, ANKRD1, SLC39A14, CTSD, MACROD2, SYNGAP1, TENM1,
PIEZO2, GULP1, NIPA1, SLC38A5, FAM117B, FRY, PPL, RHBDD1, IL18, RELL1, APOBEC2, TANK, CHCHD7, POLE4, BBIP1, TEAD1, TMEM200B, EXOC3, MAN1A1, RAI14, UBL3, SECTM1, CHCHD4, CPA4, SNCA,
HHIP, BPTF, ZXDB, TAS2R46, PDE2A, RFESD, RGS20, FZD2, SUSD1, LRP1B, TAS2R19, GPR34, GSN, SPINK6, KATNAL1, SPAG8, PLAGL2, CEBPD, TOGARAM2, TAS2R31, MYLK, ALCAM, CD46, WNT5A, NLRC5,
RDH10, KBTBD3, H2AC8, LUM, ARHGEF9, TATDN1, TP53INP1, COL9A1, ARPP21, ITGB5, IQGAP2, COL1A1, SCN9A, C1D, TIAL1, TAS2R43, FOXP2, FBN2, VPS37A, METTL8, PYGO1, ALPK2, TBC1D24, GUCY1A2, NIP7,
ERLIN2, CRLS1, FAM124A, SEMA6D, SYNE1, CCDC85C, GSR, SENP8, MID1, SLC39A10, NR2C2, MET, MYPN, C1QL1, NXN, HR, CCL2, EYA4, PALD1, TEX19, EPHA3, CROT, SLC12A7, HDGFL3, GALNT1,
PPP2CB, MSRA, COL1A2, TAS2R45, ATP6V1D, TXNRD1, MFAP5, SPEF2, GPR82, MEGF6, SCIN, SLC16A5, SORBS3, COL11A2, CHFR, SGMS1, ALDH1A2, GREB1L, MASTL, GNAT3, ALPP, ALDH3A1, MYO10, RTKN2, COL4A3,
BMP5, TGFBR3, GLRA1, NDST4, SPPL2C, S100A2, PPP2R2A, SLIT2, SLC38A6, PZP, SIM2, WHRN, PPP2R2B, CDKN2AIP, BCO2, SLC25A35, TRIM16, SH3BGR, PPP2R3A, SLC40A1, DNAJA4, SRXN1, EDIL3, ZNF566, ARHGAP23,
ARB2A, FAM110B, DCST1, SPSB2, RPL22L1, DIO2, NCOA7, KHK, ABHD14B, CCND3, MYO1E, MCOLN2, SLC12A3, OLR1, ARAP1, FGD3, KATNBL1, NDRG4, PDE3A, RPRM, SLC25A29, KIAA1958, DHRS2, AJUBA, TAS2R50,
ANKRD33B, RAB17, MAP1B, PLAG1, COX20, BCL2L1, DCN, CAVIN1, MPP7, SCCPDH, GNAL, SCOC, MTMR9, PCCA, MRGPRF, USP40, PODXL, MRI1, PRDM10, ARHGEF12, INA, SYT15, ANGPTL4, MTHFD2L, NT5C3A,
CCN5, PTGES, NDUFAF3, CACNA1D, SCARA3, GCLC, CEP85L, MEGF9, SIRT5, HMGCS1, SDC2, KLHL5, SVEP1, KCTD9, FDFT1, CAV2, EZR, TRIM16L, AHRR, C5, NUDT6, NID2, FGF2, TFPI2, MYLK3,
SPINK5, LRSAM1, DTX4, SPTSSA, ADARB1, SLC16A9, KLHL4, NBEA, SLC7A11, DEDD, SDHA, TAS2R20, DPY19L3, TLN2, SYT15B, PRKCI, MTCL2, TOX, SEMA3D, ZFHX4, L1CAM, IKBKG, CDKN2C, GREM2, LRRC49,
ZNF880, GYG1, SLC27A2, CPSF4L, MAPK4, CD79A, LRRC19, FAM107B, CGNL1, TAS2R33, MMEL1, TAS2R36, TRIM29, ALPG, CEND1, SH2D4A, TENT4A, PDLIM2, PHF7, DROSHA, LRRC17, PALS1, IL15RA, MIOS, NELL2,
THAP3, PLN, NR3C2, NPB, ADGRF3, TMEM52B, TMEM267, GPER1, CCND1, C1S, ZBTB41, LMO7, SMAD6, TXNRD2, COA6, TNNC1, PARD3B, UPK3B, WDR46, AP1M2, ING1, PLAC8, XXYLT1, TGFBR2, MC1R,
ATP6V1B2, PLAAT3, CHAC2, FAM111A, MTRFR, AGAP1, FBXL17, FLNC, FUZ, TMEM167A, NEDD4, JUP, LARP1B, MAK16, ZXDA, MZT1, ALPI, MBNL3, SQSTM1

Gene list: PMC4236147-pone.0113141.s006.xls-DEG DOWN-gene
Study: PMC4236147
